Organism: Mus musculus
Source: miEAA, miRTarBase mature

microRNAs (9):
- mmu-miR-30b-5p
- mmu-miR-344e-3p
- mmu-miR-410-3p
- mmu-miR-30e-5p
- mmu-miR-30d-5p
- mmu-miR-30c-5p
- mmu-miR-344d-3p
- mmu-miR-384-5p
- mmu-miR-30a-5p

microRNA set: Mgea5
